Organism: Homo sapiens
Source: Harmonizome
Chemical-gene interactions curated from literature

benzene oxide: ALB
triisopropyl phosphate: TP53
3-O-methyl-DOPA: COMT, UGT1A6
  A L-tyrosine derivative that is the 3-methoxy derivative of L-dopa. (Chemical Entities of Biological Interest Ontology, CHEBI_82913)
barium chloride: KCNE1, KCNJ2, KCNK3, KCNQ1
  The inorganic dichloride salt of barium. (Chemical Entities of Biological Interest Ontology, CHEBI_63317)
alpha-amino-3-hydroxy-5-tert-butyl-4-isoxazolepropionate: GRIK1
beta-carboline-3-carboxylic acid methyl ester: GABRG2
Kynurenic Acid: AHR, CYP1A1, FGF1, GPR35, IL1B
  A quinolinemonocarboxylic acid that is quinoline-2-carboxylic acid substituted by a hydroxy group at C-4. (Chemical Entities of Biological Interest Ontology, CHEBI_18344)
2-amino-3-methyl-3H-imidazo(4,5-f)quinoline: BCL2, CDKN1A, TP53
N-(piperidin-1-yl)-1-(2,4-dichlorophenyl)-1,4-dihydro-6-methylindeno(1,2-c)pyrazole-3-carboxamide: ARRB2, FOS, HTR2A, MAPK1, MAPK3
(N-(1-(((cyanoimino)(5-quinolinylamino) methyl) amino)-2,2-dimethylpropyl)-2-(3,4-dimethoxyphenyl)acetamide): IL1B, P2RX7
3'-amino-2',3'-dideoxycytidine: DCK
3-(4-hydroxyphenyl)-4,5-dihydro-5-isoxazoleacetic acid methyl ester: NGF
alpha-cobratoxin: CHRNA7
4-amino-2-hydroxytoluene: NAT1
gamma-Glu-S-BzCys-PhGly diethyl ester: GSTP1
Thymic Factor, Circulating: CEBPB, FGF9, IL6, MAPK1, MAPK3, RELA
kojic acid: IL6, PCNA
  A pyranone that is 4H-pyran substituted by a hydroxy group at position 5, a hydroxymethyl group at position 2 and an oxo group at position 4. It has been isolated from the fungus Aspergillus oryzae. (Chemical Entities of Biological Interest Ontology, CHEBI_43572)
2-amino-4-(4-methoxyphenyl)-7-(naphthalen-1-yl)-5-oxo-5,6,7,8-tetrahydro-4H-chromene-3-carbonitrile: SLC1A3
N6-(((4-(4-aminobenzyl)phenyl)amino)carbonyl)lysine: ALB
S-dimethylaminoarsino-thiosuccinic acid: CASP9, PARP1
2,4-dinitrofluorobenzene sulfonic acid: MPO
5-hydroxyeicosatetraenoic acid lactone: ALOX5, PON1, PON2, PON3
2-(4-amino-3-methylphenyl)-5-fluorobenzothiazole: AHR, BRCA1, CYP1A1, CYP2S1, CYP2W1
2,3-dimethoxy-5-methyl-6-decyl-1,4-benzoquinone: CASP3
methyl bromide: GSTT1
Adrenergic beta-Antagonists: GCG, MMP2, MMP9, NPPB, PPARA, UGT1A6
6-((2-(4-imidazolyl)ethyl)amino)heptanoic acid 4-toluidide: GUSB, HRH1, IL6
S-(4-nitrophenacyl)glutathione: GSTO1
2-amino-1-phenylethanol: AHR
  The simplest member of the class of phenylethanolamines that is 2-aminoethanol bearing a phenyl substituent at the 1-position. The parent of the phenylethanolamine class. (Chemical Entities of Biological Interest Ontology, CHEBI_16343)
15R-methyl prostaglandin D2: PTGDR2

Collection: CTD Gene-Chemical Interactions
